# tRNA dimethylallyltransferase activity

Organism: Bos taurus
Source: Gene Ontology annotations
Aspect: molecular function
Evidence codes: IEA electronic annotation

Catalysis of the reaction: adenosine(37) in tRNA + dimethylallyl diphosphate = N(6)-dimethylallyladenosine(37) in tRNA + diphosphate.

Genes annotated directly (1):
- TRIT1 (tRNA isopentenyltransferase 1): enables, IEA

Identifier: GO:0052381
Synonyms: dimethylallyl-diphosphate:tRNA dimethylallyltransferase activity; tRNA N6-adenosine-37 dimethylallyltransferase activity
Parent terms: is a transferase activity, transferring alkyl or aryl (other than methyl) groups; is a catalytic activity, acting on a tRNA
